Experiment (factor, cell type, genome): MXI1 H1HESC HG19
Species: Homo sapiens
Database: ChEA3, ENCODE ChIP-seq library
Content: genes bound by the factor in one ENCODE ChIP-seq experiment

Putative targets (1832):
ALAD, PREPL, CTNNB1, RASGRF2, AKR1A1, NPRL3, NFATC2, TRIM32, TELO2, ACD, USP18, CREB3L1, COPS7B, ECE1, SLC39A14, TEX10, MNX1-AS1, HAUS5, PKIG, FER1L5, ZZEF1, NFRKB, CLU, DCDC1, RLF,
NDUFA12, NDUFA2, ALG11, SNHG11, RFC2, RSF1, RAB4B-EGLN2, IQCH, TECPR1, USP11, FKTN, PCP4, MRPS33, ALKBH3, CEP57, MNAT1, LARS2, PPIL4, PSMD12, OFD1, CCDC28A, NEMP2, WDR72, IFFO1, RASA3,
WDR89, RPS28, ZNF420, CTDSPL2, GMPS, LIMA1, KIF4A, PRPSAP1, FAM133B, FPGT-TNNI3K, SNX19, PIGG, MAK, INTS5, POLR2H, MTFR2, MIR22, WFDC3, ANXA3, DPCD, MRPL24, EPB41L2, BACE1, CXADR, CCDC60,
GPRASP3, IL27RA, WDR53, MARVELD2, ROBO2, CALR, ZNF805, BBS4, TBCE, HDGF, FSTL5, DDX39A, CHPF2, ATP5ME, ATP8B1, CEP19, SRSF5, RELL1, BCDIN3D, RPL14, ASF1B, SLC35G1, TLE3, MCM5, ARHGAP42,
ZC4H2, CTH, ZFAND5, ABR, UBLCP1, ZNF843, RAB3B, QRSL1, KLHDC7A, PTPRK, COL4A1, DDX18, APOO, DYM, ROMO1, CDK5RAP2, CDC42SE1, SYTL1, KCNJ6, ARX, TMEM14A, SNX18, AKAP17A, NPHP4, DPY19L2,
HTATSF1, AARS2, ENOPH1, VMA12, TMEM101, HSD17B10, ZNF600, TRIP13, TMEM63C, CD59, ZNF585A, NSMAF, CLDN6, LMNA, NDC80, RAP2C, GCA, RWDD2A, PSMD7, SAP30BP, WDR83OS, PARD6B, GOLGA8B, ABHD10, ABHD13,
HNRNPA2B1, BCL10, PTAFR, LXN, DARS2, WDR93, ORC5, ANO8, PDE7A, FARSA, BATF2, SLC12A8, TCN2, MED8, ATP13A1, CFAP65, ANKRD37, CLTC, AGGF1, UBXN4, CDR2, GNB2, PTGFRN, PLXNB2, H3-3B,
CC2D1A, SERINC1, MRPS18A, ZCCHC4, CCDC13, FBXL9P, TMEM183A, THUMPD3, RBM11, RAB10, FBXW9, RAB8A, CGREF1, ACTN1, MIR611, DPY19L4, PDCD11, KY, BTG3, BPNT2, QRFP, KDM2B, RWDD1, MRPL20, SIRT2,
ARIH1, CAMK2D, DNAL4, RNU12, HPS4, CHIC2, HSBP1L1, ZNF35, ZNF519, RRAGA, CLCN7, S100A10, MDM4, SNX27, CHAF1B, PHOSPHO2, NUP62CL, RAPGEF3, CER1, SDK2, RNF182, SLC26A2, USP32, TTLL10, PMPCA,
LRRC3B, NUMA1, TMEM11, RBM28, ZNF271P, PRORSD1P, ATP6V1H, ZNF875, FNBP4, EAF2, SDC2, SEC23IP, ZNF629, ACOT9, TRPM7, AKT1S1, XKRX, SLC25A30, UBE2D4, PTTG1, RPN1, SMYD2, AP2A2, SMYD4, CCDC191,
DYRK3, DNAJC8, ERI1, SCAMP5, RECQL, SLC35B3, SRC, SLC7A6OS, ACADVL, OCIAD1, KCNK6, PGPEP1, CDC6, ATXN1L, RFWD3, FLII, SGK3, MTMR8, ALG5, RAB4B, TAPT1-AS1, UGDH, CNKSR3, AGBL4, ZNF354A,
RPS6KB2, SRRD, HMG20A, SLC25A4, KDM5C, TCERG1, RCN2, YPEL2, DNALI1, PTPRG, BSG, FABP5P3, LYPD3, IP6K2, STK16, FOXRED1, NEK11, IMPA1, ZNF771, PLEKHA8, MED1, FAM149B1, TMBIM1, ABCD3, GADL1,
ZNF646, CSRP1, ALG13, MFAP3, CALM1, ORAI3, FAM47E-STBD1, MIEF1, IPPK, WDHD1, CCDC88A, PSME2, PRXL2B, TSHZ2, POLR2D, DIRC3, MYO1B, RABL2A, AADAT, ZNF544, TTLL5, VPS29, TPCN1, GNPAT, OSCP1,
RAB5B, ADRA2A, KCNA4, HTT-AS, SGSM3, KRABD3, ARHGAP33, HEATR1, RSPH4A, DNM1, ZNF555, GAPDH, IPO9, CEP162, FBXO41, APBB3, LMCD1, AATF, PEX5L, CHAT, STAT2, SBDSP1, SETD7, DNAJA2, TMEM74,
AMPD2, MOAP1, SNHG20, ANXA6, POLR2C, LARS1, HEMK1, BCAS2, TOMM7, CDC42BPG, RELT, BRF2, LPAR1, C2CD4B, GUSBP1, WDR5B, RAB24, TTC23L, PARK7, DSN1, POLR1E, REC8, SEMA4A, IL5RA, ZNF586,
ATG16L1, NPLOC4, APTX, PPP1R21, TOP2A, ZNF443, NOP10, CDH6, RFXAP, NTPCR, TBPL2, KIF9-AS1, STK38L, SLC38A6, URGCP, ZMIZ1, EPHA7, ZNF256, FAM86FP, CFAP44, N4BP2L1, TIPARP, POM121C, PRDM5, IFT122,
UQCRQ, UVSSA, CENPH, SH3BGRL3, FRA10AC1, FBL, ZDHHC1, ANAPC11, RNF39, CAPN11, ETV5, EIF3D, EIF2A, PYM1, TMEM215, ZNF568, HIBADH, IK, RNF123, TOX4, CD274, DUS2, CLSTN3, CCDC9, NEURL2,
PSMD6, PIGQ, HNRNPUL2, IMP3, COQ9, ZNF559-ZNF177, CEP55, BCAS4, PVT1, CLEC16A, COMMD8, ZSWIM3, SNRPG, LETMD1, SEMA3A, PUM3, TMEM39A, ZNF485, KIF19, CHERP, SBDS, TUBG2, SLC25A3, ACOX1, SLC25A15,
HIPK1, GUSBP11, EGR1, BAK1, EIF4E2, ZFYVE27, TMEM68, SH3YL1, ESCO1, ADAMTS14, FYRD1, DTWD1, FKBPL, RPL7A, KCTD18, ZC3H14, PHKG2, ALAS1, SOD1, UBA6-DT, CBLC, SLFN13, TTC4, FAM174B, GINS4,
HMOX2, MVD, PREB, ITPR2, NAA38, CYB561A3, TUBGCP6, UPF3B, ZSWIM2, EPHA2, DHX8, ZNF552, TBX6, WDR27, METTL23, PACRGL, P2RY1, SKA2, PDHA1, BMP3, ZW10, FAM131A, TMX3, TXNRD1, PFKFB2,
MIR2277, ERGIC3, CAPZA1, USO1, PRR14L, CEP78, TBC1D13, TIMMDC1, AIMP2, NME5, LSM7, WDR19, CPLX1, ZNF398, ZBBX, RPS19BP1, ASH2L, SLC50A1, PACC1, MIX23, IKZF3, LCN10, URM1, ARL2-SNX15, UBALD1,
OSGEP, SF3B1, CFAP184, PEX11B, AAGAB, TEAD4, HAUS4, ZNF613, AGPAT4, OTUD6B, SMG8, PIR, SPRY4, MTUS1, NSUN7, CDCA8, HSF2, IMPACT, NDUFAF4, FAM86HP, DPP3, SMAD4, ALDH4A1, SLC67A2, CENPF,
TBC1D10B, REXO2, TLCD5, PIP4K2C, TCTN2, PRDM16, SLAIN2, HSPA2, MFSD2A, CEP97, NELFB, MIR4453, DDX51, SUMO2, LETM1, NET1, TCF7L2, SUPT4H1, ANKRD46, MIR564, PNMA1, CHUK, ESYT3, APRT, CLXN,
SLC7A5P2, CRLF3, PLEKHA6, LYST, IARS1, CA8, POP4, RNU11, GADD45B, RBM45, DPYD, MIR4687, ANKRD45, NLN, CRLS1, ZNF205, ATP6V1C1, ANGPTL2, RECQL4, ELOVL3, PTMS, PEX6, PDIA5, RANBP1, DMAC2L,
PHYKPL, CDC73, KBTBD6, POLR2B, XKR5, FOXO1, YDJC, RPAP3, PHLDA1, FDPS, UBE2D2, UCN, REPS1, NTNG1, UBE2F, MID2, GPX4, SLC16A10, ZNF829, KHK, ERICH6, RNF216, GGNBP2, NUTF2, ESRRA,
NCAM2, GDAP1L1, ZNF781, RSPRY1, RAB23, SDCBP, BBS1, GRM2, RGP1, TSLIG3C, RANBP6, GRIA1, CPLANE2, RRP1, IGF2BP1, HYAL2, IRS2, MRM2, ZFYVE26, GTF3C6, RPS29, RUBCN, RPS15, HECA, LAMP1,
RLIM, MTR, MOGS, CAND2, ACTL6A, ZNF483, BCL2L11, TMEM106A, IL12A, CCT6B, CHD8, ZDHHC13, MIS18BP1, CREM, GPN3, MIR330, TRIM68, COA4, CRYBB2P1, SHQ1, RIBC2, TRAF6, ST8SIA2, UTP4, CFAP263,
ZBTB10, WDR24, KAT6A, HSPA5, SOCS4, STEAP4, COMMD2, DNAAF11, MRPL45P2, ARRDC2, GNB1, IGHMBP2, RARB, MLLT3, HBS1L, OBI1, CAPN1, RPL24, STXBP3, ZNF211, NDUFB5, HEXIM1, PEX14, ACSL4, MBTPS2,
SEC31A, E2F8, CEP135, LETM2, PTP4A1, ORMDL1, STX11, ZNF620, STK38, PUS3, FTSJ1, TNFRSF10D, NCK1, GALNT9, RBAK, B3GNT9, RABL3, CCDC159, XRCC1, CLTB, PIGF, ZCCHC9, ABHD5, GAA, MARCHF1,
SDHAF2, SP3, EXOSC4, RGS2, TTLL13, SPATA24, FGGY, FRY, RMRP, PHTF1, DNASE2, POLD2, ATR, SPDL1, ZNF530, ENTR1, WASHC2C, SLC25A12, TAFA4, RRAGD, ATM, POLR2K, SSBP2, OGA, PLPPR4,
PFDN5, ARHGAP19, CAPN7, ELAPOR2, CCNK, SNURF, PM20D2, NDUFV3, YAE1, MED4, AMOTL1, OTUD3, ARID2, DCAF11, PDGFRL, FZD4, ADAT2, ERCC3, JPT1, DNTTIP1, PREX2, CGRRF1, MTMR7, MIR1908, CHMP4C,
POFUT2, NARS1, ERLEC1, RBM34, GPR108, NME9, DUS4L, JAM3, ANKRD18DP, CCDC12, ITGAV, DTL, TEKT1, DNAJC24, CNN2, IRAG1-AS1, CLPTM1L, EMX1, CALB2, INTS7, ZNF296, ZNF767P, ZNF92, HEY2, IFT20,
MOK, GPAA1, DYNLT1, TMCO6, ARHGAP18, TAF10, TTC33, SARNP, H2AZ2, CEBPZ, TATDN3, LINC00472, PRR11, LIMK2, ACTL6B, RPL19, KAT8, CDK5RAP3, HES4, ENO1-AS1, RARS1, ZNF85, ARMCX2, MFSD11, ACAP2,
GPRIN2, MMUT, TNFAIP1, SDC1, TIAL1, PSMA7, GATB, MCHR1, FHIT, BET1, PLEKHM3, ITSN2, ENDOG, COQ4, ZBTB49, IFT43, DHX15, CIBAR2, TBC1D17, TACO1, LUC7L3, SPATS1, SPRY2, TMEM143, IL17RC,
SIKE1, CGB1, SEMA6A, SLC38A10, USP25, RFK, PSMD13, NEK10, GPAT4, MRPL21, VPS4B, SLC17A8, EFNB3, EDC4, ZNF777, PBLD, MUL1, MCRIP2, JADE1, SCAF11, SNORA50C, ENTREP3, PSRC1, RNF25, MINDY2,
RIIAD1, UCHL5, FBXL5, LAMTOR2, PPP2R3B, RAB3C, NDUFV1, CNTN4, TBCB, PTRHD1, TBCD, RABEP1, PTCD1, TVP23B, BRWD1, ABTB2, UBQLN1, ZBED11, CDK12, BRMS1, EXO1, XRN1, PHF21A, RAB21, IER3IP1,
PPARD, SLC26A6, PHF20L1, CPSF1, COPS2, ATL3, ZNF638, RPS20, TPK1, ZFHX2, GPAM, TP53, MRPL38, PSMG1, ERP44, NAGPA, ZNF148, LIG3, GNAL, APPL2, AHI1, TGIF2, LHFPL5, FAHD1, TRAPPC2L,
CHCHD5, MT1H, DNAH9, ZNF527, ADAMTS19, SLC27A2, WASHC2A, BRCA1, UBR2, ZNF461, UCHL3, SAXO4, RAB25, KNL1, STK26, CCDC85C, ZNF408, MAP2K3, NIPSNAP3B, NPC1, GNPTG, ATP5PD, NT5DC3, LZTFL1, THAP2,
SLC1A5, CTR9, CPLX3, USP3, FBXO7, MRPL33, MAST4, CHTF8, C2CD2L, WDFY1, MPPED2, SKIC8, CISH, ZNF317, ZNF695, GPSM2, EXOC7, LLPH, SAP30L, RSPH9, VPS72, ZFR, AVEN, GPR162, SLC25A27,
DNA2, SLIRP, FAM114A2, ZNF136, EID1, SFR1, COX8A, AFAP1L2, RSU1, CAMKMT, ABHD11, ROR1, SNX2, ATP5F1D, ST7L, TRAPPC11, RAD23B, DNAJC16, NDOR1, SPPL2B, RPL3, TMEM184A, BTBD3, PISD, PLD2,
ZKSCAN1, SPEF2, NOM1, ABCA7, TRAPPC5, SPP1, ZNRF2, CRK, POMT2, SAMM50, ACRBP, DCXR, ZRSR2, DYNLRB1, GNL2, FAM111B, RAB2A, EIF2AK2, SAFB2, GLTP, CDKN3, TPPP3, NOB1, RANBP2, LRRC36,
MAST2, HSPB9, XKR7, MNS1, SLC71A1, EIF2AK3, EMG1, TRMT1, PPIB, LRRIQ3, ZNF763, RAET1K, LSM10, ZNF491, ABCA17P, RAET1G, SMC1B, FASTKD4, ARL2, C1QTNF2, UGT3A2, SLC30A10, KCNK5, TUSC2, UBAC1,
NAPA, ARHGEF18, NPY2R, AQR, SASH1, MITF, NONO, SNRNP27, MRM3, NAF1, MRPL55, DISC1, TMEM35B, NRP2, KPNA1, ZNF416, TIGD4, CENPL, MAP2K4, BFAR, NSUN5, CPD, ZBTB8B, ASAP1, WDR18,
ICA1, PDCD7, SLF1, DLX5, ZBTB24, UBA2, MRPS24, SLC9A2, SKIC3, HSD3B7, DNAI3, SLC12A7, MYCBP, ZNF347, SWSAP1, GSTM4, TRMT6, HECTD3, ALX4, YAP1, ASIC1, NAPG, PSMC1, NRSN2, HSPA13,
ELAPOR1, AGTPBP1, KLF7, PPP2CB, FBXL2, FAU, PRMT7, CCNJ, TMEM134, POU4F3, ASTE1, SLC75A1, IL11RA, SECISBP2L, PNPT1, TUBA1A, PARL, HSBP1, CALR3, ATOX1, TERF2, NBAS, NUP107, ZNF428, BMS1P4,
MIR4505, STX18-AS1, FOXN4, PAQR3, VPS37C, NOMO3, PPP2R1B, WDR7, EIF3G, TBC1D14, ALG9, ENGASE, MRPL2, ICE2, TMEM183BP, CCDC81, G0S2, EFHD2, ECHDC1, SLC38A7, TMEM106C, JPT2, SH2D3A, ACOX3, STAG3L4,
PDCL, RAPGEF6, USP53, CBX8, PCSK4, USP39, CCDC124, KIF27, DFFA, ATP13A2, GCNT2, TMBIM6, OSBP, HINFP, ZCCHC8, XBP1, MIR100HG, NAA15, PLIN2, GPM6A, THBS1, DPEP3, PCNX2, INPP5E, ELOVL7,
DRC1, DYNLT2B, MIR326, CHRNA7, RSPH14, LRWD1, SLC5A7, GK5, KIAA1586, KIF18A, TWF2, ANKRD44, GSTZ1, ZNF425, ZNF594, DNAH12, TSPAN12, DPY19L1, NDUFA6, CARS1, TSTD1, PCBP4, KLHL35, GBA1, CDC14A,
MLLT11, ALMS1, INSIG1, GIT2, ERICH6B, DPP8, ISCU, MARCHF10, TIMM17A, TMEM42, DESI1, TMEM94, AASS, EEF1AKMT2, ATP1A3, RPS26, ANKRD13C-DT, GRN, MIR124-1, PSMA5, GFPT1, COTL1, CACNB1, CLDN1, DCTN2,
NOL6, SPA17, YTHDC2, MRPL49, PIM2, MYL12B, PCDHAC1, INSIG2, LEMD2, AMOT, TEX9, SERPINI1, PIH1D2, METTL13, KIAA1328, FRG1, STAT1, KIF18B, YJU2B, RPS6KA5, MRPL15, TNFRSF21, ZPR1, TMEM128, RUVBL1,
FAM162A, TNFRSF10C, SH3GL1, ARHGEF12, TFAP2A, MAGOHB, AZIN2, CCDC150, CCPG1, PYCR2, SCN9A, JUNB, SLC9B1, FAM111A, DCTN5, COA5, PAXBP1, ZMYM5, NRN1L, FREM2, SF3B5, VPS37B, DDHD2, TSPYL4, CCBE1,
PARP1, ZNF582, IDI2-AS1, WDR31, CRBN, UBE2B, MAGOH, ZNF227, SRRM1, IZUMO2, NBPF3, THOC1, CLCN5, ZNF626, MICU1, PALB2, RRN3, TXNDC16, PRRX2, ZBTB17, ETFDH, SOX4, AP5M1, ATF6B, FNDC3B,
PIK3R4, METTL2B, PIK3C3, ERLIN2, MATN4, DPYSL3, PSAT1, E2F4, PIGN, SGMS1, CUL2, GADD45GIP1, DHTKD1, ADM, SLC35D2, DSTYK, L1TD1, IVNS1ABP, EIF1B, ZBED8L, UNC5B, ATP23, NUDT16L1, NAA16, PCIF1,
GEMIN8P4, MTHFR, CPEB2, DNAI2, LGALS3BP, DYDC1, E4F1, RUNDC1, FBXO32, EHD3, RASAL2, NSG2, KRT18, MMS22L, EML1, MANBAL, NQO1, MAPK8IP1, TTC9C, IPO11, BOLL, GBA2, SEMA6D, PSD3, GLT8D2,
API5, ACSM3, ZCCHC18, DPH2, PRPF18, ATE1, MTERF2, PGGT1B, TSC2, SPC24, EDIL3, VHL, DRG2, MRPL11, BIRC5, MAPK14, CREG2, POT1, GPATCH3, PABIR3, BCRP2, AP4B1, TTF1, CFAP43, CNTNAP2,
ATG4C, ZNF700, STIL, N4BP2, ETFA, SEZ6, EHD4, RPRD1B, MIR3939, PPP1R14A, EXOSC3, B4GALNT1, MRPL39, SPAG6, CFAP74, VPS13B, GPR61, CAMTA2, PIK3R3, PTCD2, ZFAND1, POU4F1, RIMS2, MAP4, ZNF251,
LUC7L, ARL6IP5, NDST2, ELOA, DZIP3, PTPRD, FKBP15, CCNA2, ARL10, MGAT4B, MAGEF1, SPOCK1, NUP98, SFXN3, PSD2, RAD54B, TCEANC, MYBL2, SSR3, LRRC71, EIF6, ACAA1, PIAS3, NEK5, PKN3,
MRPL58, UBE2F-SCLY, MYEF2, SRGAP3, EHD1, UBE2J1, VPS28, ZNF628, RNF144B, JMJD6, ARRDC4, CYB5R4, CA13, DNAJC14, AREL1, LRGUK, MAP2K6, ELL, MEF2A, ZNF397, SYP, SLC4A10, HMGCL, SYNRG, RBMX,
SC5D, PPCDC, SUMF2, SRBD1, GPS1, SCRN2, ZNF474, ENTPD4, ZNF467, ZNF610, METTL1, ZC3HC1, ZNF772, POU3F2, LYPD6, MAP4K5, MRPL52, TCHP, PBX4, ZFAND4, CAB39L, TM9SF1, VTA1, WDR37, MRPS10,
RTN3, MNMIP1, ZNF419, TCIRG1, CDCA5, EXOC5, P2RY6, DYNC2I1, OTUD5, MOCS3, RANGAP1, LYPD6B, KCTD13, COA8, ZNF184, ZNF501, DUSP6, TMEM107, GPR101, MMP15, ZSCAN16, CDK5, MIR130A, LDLRAD3, WFDC21P,
IER5L, MED15, SEC14L1, ERF, BET1L, EOMES, TXNDC12, ZFP36L1, BTD, TMEM184C, HNRNPUL2-BSCL2, TBCEL, RIF1, DHX57, CDC20, CCDC57, COPG1, PPID, MIGA1, PPP2CA, RCHY1, INTU, SPCS3, SYNGR2, TTC29,
MZT1, EI24, SLC37A3, TEFM, ZNF789, UROD, EDEM3, TMED10, OAS3, TIMM9, NUDT1, UBXN10, ZNHIT2, CSNK1D, ERC2, TMSB15B, VSTM2A, ANO9, SRPRA, RAB19, SLAIN1, FANCD2, CASC15, EPS8, TFIP11,
TTC8, RHOBTB3, PRKAR1B, GRM3, FPGT, BLZF1, OSBPL10, GGA2, VRK1, NCKIPSD, INCA1, RFT1, ARMC3, UQCRC1, SAMD15, TMEM18, MLF2, TROAP, ENTPD8, G3BP1, LRRC8B, FBXO36, ZNF132, DCUN1D5, CUL7,
RTL8B, ZNF324B, NMB, PHB2, NVL, CC2D1B, ZKSCAN7, TMTC2, OTUD7B, AASDHPPT, MTF2, MYOCD, HEATR5B, NAPB, TENT2, UIMC1, ZNF341, BAD, XPR1, GTF2F2, FAHD2A, ANAPC16, ZNF346, CCDC121, AFF4,
JMJD8, RPS27, UBE3D, PANK4, SETD6, CDKL3, YIPF5, NOL8, ERO1B, MAML3, MED27, ARL6IP4, SRRM3, BTBD17, KCTD12, ALDOA, ZSWIM1, RIDA, MAD2L1, TAF13, SHISA4, DNAAF1, ENTPD6, RHCG, ELOVL5,
ATL2, LIG4, DENND6B, TEKT2, GTF3C3, ARFGEF2, ERLIN1, PLIN3, UTP11, RPUSD2, PRR15, CA5B, ECD, INTS9, MXI1, MIS18A, SFT2D3, SNRPB, AKAP8L, PDE5A, NFATC3, OSBPL7, ARPC1A, GUF1, TRNT1,
GLOD4, PRKN, ACSF3, ZFP37, BEX4, TBC1D15, ADGRG6, KLHL24, NOP56, PXT1, FOXB1, ELOVL6, SLC30A6, GSDMD, LINGO1, SHISA3, RPL7L1, TMEM203, PICK1, GPC6, ZNF764, SH3BGR, NBEAL2, KIF20B, ZNF239,
JAK2, AARSD1, PPP2R3C, SPEF1, ZNF490, IDH3A, PRRT3, STK4, AKAP9, CERT1, FKBP2, CIB2, PNMA8B, RPF2, FECH, TRNAU1AP, RNF141, DDX6, DOLPP1, H4C8, ZSCAN2, NME7, ATAD1, LMO4, SLC3A2,
CYB5D1, FASTK, CNN1, TRIM56, RRP9, ADI1, TAF4B, WLS, MOB3B, GPR63, DNAH6, RTTN, THAP6, CCDC51, KCNJ2, ME1, DPY30, CORO1C, ADHFE1, DACT1, CWC22, ANKRD26, EIF4G1, SEC13, BAMBI,
PTGR2, IL10RB, CMC1, ZNF224, APEX2, COX17, DUSP23, TOMM22, NENF, ISYNA1, RBKS, BBS7, PANK1, ATP5MC1, SPAG8, SIX1, CPVL, ALDH1B1, YY1, EVC, CIAO1, FCF1, NUP214, AMACR, UBFD1,
VPS8, DCP1A, METTL3, TAC1, DIP2A, LSM4, SLC25A10, ZNF473, LGMN, TUBGCP3, ZNF660, BRD9, YKT6, HLF, HCFC2, BBS9, DNMT3A, ENY2, RACGAP1, TPRG1L, NCAPG2, HOXD1, CREBZF, STARD4, RAD51,
ATP6V0D1, DCP1B, WDR70, MAN1A1, MIR636, KPNA2, MTIF2, RPS23, E2F1, TSC22D4, LEKR1, SPAG16, ZDHHC12, CFAP144, MMAB, PTAR1, SPIN3, ABLIM3, ETV3, SEC24A, SGO2, TRAFD1, HIGD2B, CCDC43, RASA2,
MAFB, ZNF671, COPZ1, SLC34A2, DYNC1I1, PXK, MX1, UBL3, SLC30A9, CDCA2, HMSD, JADE2, RP2, RBBP9, LNP1, FAM50B, YIPF2, TMEM129, DDX59, GLA, ARHGAP19-SLIT1, MRPL51, GPS2, C1QTNF1, PRIMA1,
IRF9, LOX, DYNC2I2, HACD2, VPS4A, AP1M2, SF3B3
